Compound: SKI-349
Species: Homo sapiens
Database: Probes & Drugs

Targets (12):
- SPHK1 (sphingosine kinase 1): cellular pActivity 5.87
- SPHK2 (sphingosine kinase 2): cellular pActivity 7.22
- TUBB (tubulin beta class I): cellular pActivity 7.6
- TUBB1 (tubulin beta 1 class VI): cellular pActivity 7.6
- TUBB2A (tubulin beta 2A class IIa): cellular pActivity 7.6
- TUBB2B (tubulin beta 2B class IIb): cellular pActivity 7.6
- TUBB3 (tubulin beta 3 class III): cellular pActivity 7.6
- TUBB4A (tubulin beta 4A class IVa): cellular pActivity 7.6
- TUBB4B (tubulin beta 4B class IVb): cellular pActivity 7.6
- TUBB6 (tubulin beta 6 class V): cellular pActivity 7.6
- TUBB8 (tubulin beta 8 class VIII): cellular pActivity 7.6
- TUBB8B (tubulin beta 8B): cellular pActivity 7.6
